Set: SB 222200
Species: Homo sapiens
Database: Harmonizome dataset DGIdb Drug Targets 2026
Link: https://dgidb.org/results?searchType=drug&searchTerms=SB 222200
Set type: drug
Association: protein-drug associations by data aggregation and curation
Measurement: association by data aggregation

Genes (7):
TACR3, NFKB1, TSHR, ALDH1A1, CYP2C9, CYP2C19, CYP3A4
